Relations of Homo sapiens EMC8 in MSigDB transcription factor motif sets, through Pathway Commons

EMC8 has its expression controlled by ESRRA; SF1.